GO0015075 ion transmembrane transporter activity
Homo sapiens, miEAA, miRWalk GO mature

microRNAs (14):
- hsa-miR-1-3p
- hsa-miR-124-3p
- hsa-miR-133a-3p
- hsa-miR-193b-3p
- hsa-miR-206
- hsa-miR-21-5p
- hsa-miR-218-5p
- hsa-miR-221-3p
- hsa-miR-222-3p
- hsa-miR-23b-3p
- hsa-miR-342-3p
- hsa-miR-505-5p
- hsa-miR-652-3p
- hsa-miR-7-5p
